Set: MP:0005471 decreased thyroxine level
Species: Mus musculus
Database: Enrichr library MGI Mammalian Phenotype 2017
Set type: genes associated with a phenotype

Genes (9):
Tshr, Runx2, Trhr, Prlr, Mchr1, Smpd3, Hpn, Ggt1, Slco1c1
